hemorrhage
Homo sapiens, Harmonizome dataset GAD Gene-Disease Associations

loss of blood from the vascular compartment to the exterior or into nonvascular body space as a result of rupture or severance of the blood vessels (Mammalian Phenotype Ontology, MP_0001914)

Set type: disease
Association: gene-disease associations curated from genetic association studies
Measurement: genetic association by data aggregation from genome-wide association and other genetic association studies

Genes (9):
GP6 F2R PTGS1 ITGB3 CYP2C9 F12 VKORC1 P2RY12 ITGA2
